Organism: Homo sapiens
Source: miEAA, miRTarBase mature

microRNAs (60):
- hsa-miR-122-3p
- hsa-miR-1227-3p
- hsa-miR-1228-3p
- hsa-miR-1247-3p
- hsa-miR-1278
- hsa-miR-1304-3p
- hsa-miR-1307-3p
- hsa-miR-193a-3p
- hsa-miR-193b-3p
- hsa-miR-1976
- hsa-miR-2115-5p
- hsa-miR-2276-3p
- hsa-miR-3187-3p
- hsa-miR-3190-5p
- hsa-miR-3194-3p
- hsa-miR-320a-3p
- hsa-miR-320b
- hsa-miR-320c
- hsa-miR-320d
- hsa-miR-4258
- hsa-miR-4267
- hsa-miR-4268
- hsa-miR-4279
- hsa-miR-4284
- hsa-miR-4429
- hsa-miR-4448
- hsa-miR-4529-5p
- hsa-miR-4638-5p
- hsa-miR-4701-5p
- hsa-miR-4707-3p
- hsa-miR-4715-3p
- hsa-miR-4722-3p
- hsa-miR-4735-5p
- hsa-miR-4772-3p
- hsa-miR-4775
- hsa-miR-4794
- hsa-miR-5001-3p
- hsa-miR-516a-3p
- hsa-miR-516b-3p
- hsa-miR-576-3p
- hsa-miR-664a-5p
- hsa-miR-6727-3p
- hsa-miR-6728-3p
- hsa-miR-6741-3p
- hsa-miR-6747-3p
- hsa-miR-6765-3p
- hsa-miR-6772-3p
- hsa-miR-6778-3p
- hsa-miR-6789-3p
- hsa-miR-6791-3p
- hsa-miR-6796-3p
- hsa-miR-6829-3p
- hsa-miR-6836-3p
- hsa-miR-6890-3p
- hsa-miR-7151-3p
- hsa-miR-7162-5p
- hsa-miR-7977
- hsa-miR-892b
- hsa-miR-9-3p
- hsa-miR-941

microRNA set: NQO2
